cellular response to temperature stimulus (GO:0071502)
Homo sapiens, miEAA, GO Annotations indirect mature

microRNAs (2):
hsa-miR-335-5p hsa-miR-423-3p
